# Hepatic necrosis

Organism: Homo sapiens
Source: DisGeNET, all sources
Class: Disease or Syndrome

Score 0.1 to 0.3 (4):
CTNNB1 HADH MET SDHD

Score below 0.1, mostly text-mined (40):
GPT SLC17A5 ALPP ATHS SLPI CCL27 ATRNL1 PDLIM3 NAT10 ASRGL1 CAT CYP2E1 F3 FPR1 HNF4A IFN1@ IFNAR2 IFNB1 IGF1 IL17A LEP LTBR MBL2 PC PPARG
CCL4 SLC2A4 SORD TGFA VWF MADCAM1 CFLAR NR1H4 DNM1L FGL2 CLEC5A IL22 CXCL16 PPARGC1B MIR122

UMLS: C0151798
